# Combined Immunodeficiency with Autoimmunity and Spondylometaphyseal Dysplasia

Organism: Rattus norvegicus
Source: Rat Genome Database disease ontology annotations
Evidence codes: ISO sequence orthology

Genes annotated directly (1):
- Acp5 (acid phosphatase 5, tartrate resistant): ISO from CTD; ISO from OMIM; ISO from ClinVar PMID:17576681

Identifier: DOID:9003917
Synonyms: ROIFMAN IMMUNOSKELETAL SYNDROME; SPENCD; SPENCDI; Spondyloenchondrodysplasia with Immune Dysregulation
Parent terms: is a combined immunodeficiency; is a spondylometaphyseal dysplasia; is a autoimmune disease
